Organism: Homo sapiens
Source: ChEA3 tissue library, upper GI
Content: genes co-expressed with the factor in samples of this tissue

Co-expressed genes (300):
AC005189.6, U40455.1, RPS4XP4, RP11-341D18.6, EEF1A1P30, RP11-385J1.3, NOS3, RPL7P19, GLRB, TMEM186, HNRNPA1P16, GABRB1, JSRP1, ACTN3, RPL7AP8, RPL12P10, SETP9, SLC67A1-AS, TNN, HMGB3P20, LDLRAD4, RP1-97D16.1, RP11-136C24.3, TUBG1P, TPT1P1,
RP11-386M24.4, GAPDHP2, ZNF845, SFXN3, CSMD3, AC002366.3, THSD7B, DCDC2B, PRMT8, ZNF624, RP11-267M23.6, POLR2M, RP11-416H1.1, RAC1P1, C17orf58, NAT14, NKX2-1, LOXHD1, SUPT20HL2, CEMP1, RPS15AP11, FOXI2, ADAM18, NPM1P46, ZNF623,
AC016582.2, CORT, RP5-1107A17.2, FKBP1C, CRYGD, ZNF609, PPIAL4G, PAPOLA, FTH1P15, BORCS7-ASMT, GRM2, RPL23AP18, RP11-814E24.1, RPL7AP14, NOTCH2P1, RP11-57G10.1, FAM216A, RP11-98J23.2, EVA1C, ZNF142, ZNF284, CEP164, GUSBP4, RP11-307P22.1, RP11-40H20.5,
RP11-481A20.10, EGFEM1P, GRB14, ZBED10P, ZMYM3, ENPP7P8, ZFYVE19, EN2, FAM120C, NPM1P8, CCDC144NL, PZP2P, PNKDP1, RP11-415K20.1, CLYBL, UBALD2, DAB1, BCAT2, WWC2, EVA1A, BTBD19, LHX4, UNC93B6, AD000091.3, SPACA7,
RFXAP, SFRP4, RP11-697N18.1, ZNF137P, RMND1, MROH7, MDC1, RPL21P3, CRTAC1, SLC38A3, POU2F1, ADGRF5P1, PUDP, RP11-90D4.4, NPIPA2, COL4A3, CTD-2083E4.5, MAPKAPK3, PLK5, GUCY2F, RPSAP70, RPL5P3, LRRC8B, MYL3, STAC3,
VPS9D1, RP11-567M21.3, AC013439.4, ZNF280C, LYLDT1, SPOPL, NPM1P21, NLE1, ZHX1, PGPEP1, TAF5L, AOC1, STX18, AL353662.1, POU3F1, LIN28A, PPIAP14, RAB23, NTMT1, EIF4ENIF1, TMEM191B, RP11-883G10.1, ZNF681, WEE2, AC004019.10,
NOL11, PCDHGB7, CDR2, PHLPP1, MAN2B1, AC009120.3, RP11-157K17.5, AKIP1, MAP3K1, DLG5, SPATA2, NIPAL2, FCHSD1, HNRNPA1P14, ODR4, AC073065.3, TIGIT, BCL2L12, POU6F2, RP11-361M4.1, RSPO1, SCN1A, AC027612.3, NBPF1, PNCK,
CTD-2006C1.10, WNT2B, ABRA, TXNRD3, RPL22P11, PSMD10P2, DRICH1, HOXB13, HOOK1, SHISA6, CNRIP1, IGSF5, PITPNM1, ABHD14B, CNTN4, DLGAP3, CBLL1, CNIH2, CYP2T1P, EIF3KP2, MARCHF5, CBX2, DFFBP1, FN3KRP, GOLGA6L7,
RP11-159D12.5, WFDC8, ADAMTS17, RP11-231C14.6, SUGCT, RASL11A, RPS15P5, SLC16A2, SLC25A34, FBLN5, AMZ1, FBXW7, AL590762.7, RP3-419C19.2, AC015922.5, MTCO2P20, WASHC2EP, FGFRL1, RPL5P2, RP11-263K19.8, RNF157, MBD5, RP11-12A20.7, RP11-524C21.1, FADD,
RPL31P63, BAMBI, DPPA3, EEF1A1P4, TMPRSS5, SDC2, FAM9B, AC021106.1, SPMIP11, SPATA33, RNF123, ARL4D, RP11-685B14.3, SCN1B, C4orf17, RFLNB, CTBP1, RPS2P48, GALNT11, DEFB109A, MAP2K1, SORCS2, TRMT5, NFATC3, SMG1P6,
SYT2, UBE3D, TSLP, DDX24, ZBTB45, PARPBP, MAML3, SRGAP2, SPDYE5, POLR2J3, SNX27, TMIE, WNK3, ZNF585B, STK31, FST, SLC15A4, LARP7, CCDC60, ORC3, H2AC14, FCRL3, ZNF337, HSPA7, PTX3,
S1PR1, ZC3H10, SEC16B, NUTM2B, SYDE1, TBC1D26, CTD-2666L21.1, RAD18, RPL23AP81, NEURL4, TSGA10, YPEL3, RNF126, UHRF2, SLC27A4, STX2, HLA-V, ZBED4, FLRT2, TMEM128, MRRF, MTA1, DNHD1, RP11-576N17.3, RPL36AP43

Transcription factor: ZNF438 (zinc finger protein 438)
